Organism: Rattus norvegicus
Source: Rat Genome Database disease ontology annotations
Evidence codes: ISO sequence orthology

Genes annotated directly (2):
- Nox1 (NADPH oxidase 1): ISO from ClinVar PMID:29091079
- Ftl1 (ferritin light chain 1): ISO from CTD; ISO from OMIM; ISO from ClinVar PMID:11438811; 3 more

Disease: neurodegeneration with brain iron accumulation 3
A neurodegeneration with brain iron accumulation that has material basis in autosomal dominant inheritance of mutation in the FTL gene on chromosome 19q13.33.
Identifier: DOID:0110737
Synonyms: adult basal ganglia disease; basal ganglia disease, adult-onset; ferritin-related neurodegeneration; hereditary ferritinopathy; NBIA3; neuroferritinopathy
Parent terms: is a autosomal dominant disease; is a neurodegeneration with brain iron accumulation
